CECR2
Homo sapiens, miEAA, miRTarBase mature

microRNAs (40):
hsa-miR-1253, hsa-miR-125a-3p, hsa-miR-1296-5p, hsa-miR-151a-3p, hsa-miR-29b-3p, hsa-miR-302a-3p, hsa-miR-302b-3p, hsa-miR-302c-3p, hsa-miR-302d-3p, hsa-miR-302e, hsa-miR-3125, hsa-miR-3160-3p, hsa-miR-3614-5p, hsa-miR-363-5p, hsa-miR-3665, hsa-miR-372-3p, hsa-miR-373-3p, hsa-miR-3916, hsa-miR-3936, hsa-miR-3978, hsa-miR-4271, hsa-miR-4311, hsa-miR-4651, hsa-miR-484, hsa-miR-520a-3p,
hsa-miR-520b-3p, hsa-miR-520c-3p, hsa-miR-520d-3p, hsa-miR-520e-3p, hsa-miR-520g-5p, hsa-miR-608, hsa-miR-6081, hsa-miR-6716-5p, hsa-miR-6745, hsa-miR-6782-5p, hsa-miR-6859-5p, hsa-miR-6880-5p, hsa-miR-766-5p, hsa-miR-877-5p, hsa-miR-890
